# NR2E3 (nuclear receptor subfamily 2 group E member 3)

Organism: Homo sapiens
Source: ChEA3, Enrichr query co-occurrence library
Content: the 300 genes that most often appear with the factor in gene lists submitted for enrichment analysis

Co-occurring genes (298):
EGR1, SOX9, PTP4A3, ESR1, TINAGL1, PLPPR3, FOS, GATD3, MYB, TBX3, PITX1, NCOA3, MELTF, LRIG1, HOOK1, NR5A1, THSD4, MECOM, RUNX1, CACNA1A, LGALS12, CHEK2, PITX2, PXDN, RORA,
HNF4A, NR2F2, CHD6, DLEC1, FOXA2, ESRRG, FOXA1, EHF, RUNX1T1, CPA4, NR4A2, MME, EDN2, KLF5, NR3C1, MRTFA, GLI2, RGS18, ZBTB16, SOX2, FGFR1, NR2F1, GATA4, MAF, SLC6A2,
HOOK2, NR5A2, NFIA, FGFR2, ST3GAL1, NEUROD1, PRDM1, SOAT2, PTPRN2, ESR2, TEAD1, PHLDA1, TBX4, BCL11B, MYC, FGF1, FOXC1, GATA6, KLF4, CADM1, GATA3, ETV1, FOXQ1, ADH7, ETS1,
ZFP36L1, TRPS1, VSIG2, PIK3R1, CPNE1, MAFB, MLF2, NR4A1, CYP21A2, MYCN, PPARA, AUTS2, TBX2, EPAS1, BHLHE40, RARA, BCL11A, CELSR1, PRNP, S100G, SOX4, KCNMA1, SMAD3, CSTB, MSX2,
ENC1, PKDCC, SGK3, TNS3, ESRRB, LEF1, ADRA2A, FOXL1, AURKB, TGFBI, RARB, BCL6, EPHB3, EFNA2, HHAT, PAX6, NFATC2, C1QTNF1, TGFB2, FMO4, SGK1, TCF7L2, GSE1, PAX5, NRG1,
ID2, DIO2, VDR, GFI1, AFF3, NTM, HMGA2, HIF1A, NTRK2, STAT3, FOXD3, ZFHX3, TREH, PROX1, SOX5, HSD17B2, EGR2, FOXD1, DHX15, NFATC1, SIPA1L2, AXIN2, NRXN3, PPARG, SOX6,
MEOX1, NDRG1, TFAP2A, KIF26B, ATF3, CCN1, BACH2, IRF8, ALX4, NFIB, NR1H4, LGALSL, SYT13, LPAR1, FZD9, WNT11, NRL, ATOH8, TENM4, ETV4, TBX1, ANGPTL4, ELF3, NGEF, CEBPB,
ABCA4, SLC2A5, DDIT4, ISL1, FOXF1, BMP7, HNF1A, EDN1, SPDEF, STAT1, TLE3, IGFBP3, NR4A3, CADPS2, PBX1, PAX8, JUN, CXCL10, SHANK2, RXRA, DDR2, DUSP4, EGFR, CDKN1A, DACH1,
THRB, RGS3, GDF15, COLEC11, HEY1, TOX, PPARGC1A, FOXO3, EBF1, WNT5A, LIPG, ONECUT2, LHX2, BDNF, MN1, MITF, MMP25, RAD51B, OTX2, NR1I2, SLC7A11, PLPP3, NR0B2, BMPER, DUSP6,
HOXC4, NCOR2, CD247, SARDH, FABP5P1, HEY2, RUNX2, PPARGC1B, DPP4, HES2, KIT, DMTF1, STC2, KLF6, CEBPD, JAG1, CASZ1, PCDHGA5, CRYM, DPYSL2, CDH23, MEIS1, INSM1, PRDM16, SIX1,
PAX3, SLC1A2, DHRS3, CUX2, NAV2, IRX3, NT5E, AKR1B1, TLE4, ABCC2, CD44, CCN2, PTPRJ, KCNMB3, FBLN2, MYOM2, TGFBR2, ADCY1, KCNJ2, OSER1, EGLN3, MEF2C, CACNA2D3, BTF3P11, SATB1,
RORB, SERPINB8, TBX5, GRIK5, ADGRV1, ADCY8, SIM2, SULT1C4, SATB2, LOXL2, TLE1, ELAVL2, SORCS2, FOXP1, PCSK6, FOSB, ANGPT2, IRX5, POU2F3, PGR, GNAT1, OLFM4, EPHA3
